tonic smooth muscle contraction
Homo sapiens, miEAA, miRPathDB GO Biological process mature

microRNAs (1):
hsa-miR-200c-3p
